neutrophil homeostasis
Macaca mulatta, Gene Ontology annotations

The process of regulating the proliferation and elimination of neutrophils such that the total number of neutrophils within a whole or part of an organism is stable over time in the absence of an outside stimulus.

Identifier: GO:0001780
Parent terms: is a leukocyte homeostasis; is a myeloid cell homeostasis
Child terms with annotated genes: neutrophil apoptotic process (1); neutrophil clearance (2)
Aspect: biological process
Evidence codes: IEA electronic annotation

Genes annotated directly (3):
- SH2B3 (SH2B adaptor protein 3): involved in, IEA
- MTHFD1 (methylenetetrahydrofolate dehydrogenase, cyclohydrolase and formyltetrahydrofolate synthetase 1): involved in, IEA
- ANXA1 (annexin A1): involved in, IEA

Further genes annotated to more specific terms (2):
XKR8, IL6
